# rRNA (guanine-N7)-methylation

Organism: Drosophila melanogaster
Source: Gene Ontology annotations
Aspect: biological process
Evidence codes: IEA electronic annotation

The addition of a methyl group to the N7 atom in the base portion of a guanine nucleotide residue in an rRNA molecule.

Genes annotated directly (1):
- CG10903 (uncharacterized protein): involved in, IEA

Identifier: GO:0070476
Parent terms: is a RNA (guanine-N7)-methylation; is a rRNA base methylation
